GO term: peptide hormone secretion
Species: Homo sapiens
Database: Gene Ontology annotations
Description: The regulated release of a peptide hormone from a cell.
Identifier: GO:0030072
Parent terms: is a peptide secretion; is a hormone secretion; is a nitrogen compound transport
Child terms with annotated genes: insulin secretion (30); vasopressin secretion (3); growth hormone secretion (5); ghrelin secretion (2); glucagon secretion (1); somatostatin secretion (2); prolactin secretion (2)
Aspect: biological process
Evidence codes: IDA direct assay; IEA electronic annotation; ISS sequence or structural similarity

Genes annotated directly (3):
- EDN3 (endothelin 3): involved in, IDA PMID:10770212
- EDN1 (endothelin 1): involved in, IDA PMID:10770212
- EXOC3L1 (exocyst complex component 3 like 1): involved in, IEA; ISS PMID:18480549

Further genes annotated to more specific terms (43):
- ADCYAP1 (adenylate cyclase activating polypeptide 1)
- CAMK2G (calcium/calmodulin dependent protein kinase II gamma)
- CARTPT (CART prepropeptide)
- CDK16 (cyclin dependent kinase 16)
- CGA (glycoprotein hormones, alpha polypeptide)
- CLTRN (collectrin, amino acid transport regulator)
- CPLX1 (complexin 1)
- CPLX3 (complexin 3)
- CYB5R4 (cytochrome b5 reductase 4)
- ECRG4 (ECRG4 augurin precursor)
- FAM3B (FAM3 metabolism regulating signaling molecule B)
- FFAR4 (free fatty acid receptor 4)
- FSHB (follicle stimulating hormone subunit beta)
- FSHR (follicle stimulating hormone receptor)
- GAL (galanin and GMAP prepropeptide)
- GHRH (growth hormone releasing hormone)
- GHRL (ghrelin and obestatin prepropeptide)
- GHSR (growth hormone secretagogue receptor)
- HNF1A (HNF1 homeobox A)
- HNF1B (HNF1 homeobox B)
- IL6 (interleukin 6)
- MAFA (MAF bZIP transcription factor A)
- NEUROD1 (neuronal differentiation 1)
- NPFF (neuropeptide FF-amide peptide precursor)
- PARK7 (Parkinsonism associated deglycase)
- PDX1 (pancreatic and duodenal homeobox 1)
- PRKACA (protein kinase cAMP-activated catalytic subunit alpha)
- PTPRN (protein tyrosine phosphatase receptor type N)
- PTPRN2 (protein tyrosine phosphatase receptor type N2)
- RAB11B (RAB11B, member RAS oncogene family)
- RAB11FIP2 (RAB11 family interacting protein 2)
- RAB11FIP5 (RAB11 family interacting protein 5)
- RAB1A (RAB1A, member RAS oncogene family)
- RAB3A (RAB3A, member RAS oncogene family)
- RIMS2 (regulating synaptic membrane exocytosis 2)
- SELENOT (selenoprotein T)
- SLC30A8 (solute carrier family 30 member 8)
- SNAPIN (SNAP associated protein)
- SNX19 (sorting nexin 19)
- STX1A (syntaxin 1A)
- TACR2 (tachykinin receptor 2)
- TOR2A (torsin family 2 member A)
- VIP (vasoactive intestinal peptide)
